Gene list: LIM
Species: Caenorhabditis elegans
Database: WormEnrichr library Pfam Domains 2019
Set type: genes whose proteins contain a domain or belong to a family

Genes (9):
ceh-14, lin-11, mec-3, pin-2, pxl-1, ttx-3, unc-95, unc-97, zyx-1
